Organism: Homo sapiens
Source: DGIdb

Targets (9):
- CACNA1A (calcium voltage-gated channel subunit alpha1 A): blocker; ChEMBL
- CACNA1B (calcium voltage-gated channel subunit alpha1 B): blocker; ChEMBL
- CACNA1C (calcium voltage-gated channel subunit alpha1 C): blocker; ChEMBL
- CACNA1D (calcium voltage-gated channel subunit alpha1 D): blocker; ChEMBL
- CACNA1F (calcium voltage-gated channel subunit alpha1 F): blocker; ChEMBL
- CACNA1S (calcium voltage-gated channel subunit alpha1 S): blocker; ChEMBL
- SCN2A (sodium voltage-gated channel alpha subunit 2): blocker; ChEMBL
- SCN3A (sodium voltage-gated channel alpha subunit 3): blocker; ChEMBL
- SLC25A20 (solute carrier family 25 member 20): TTD

Compound: ELPETRIGINE
